MP_INCREASED_SUSCEPTIBILITY_TO_CORONAVIRIDAE_INFECTION
Mus musculus, MSigDB 2026.2.Mm, Mammalian Phenotype Ontology

increase in the likelihood that an organism will develop ill effects from infection with a Coronaviridae virus or from components of or toxins produced by a Coronaviridae virus

Exact source: MP:0020949

Members (24):
Ace2 Bsg Ccr1 Ccr2 Ccr5 Col1a1 Dpp4 Ebi3 Egfr Gt(ROSA)26Sor Ifit1 Ifnar1 Ifng Muc4 Myd88 Plat Ppp1r14c Ptgdr Ptx3 Serpine1 Stat1 Ticam1 Ticam2 Tlr3
